Organism: Homo sapiens
Source: ChEA3 tissue library, ovary
Content: genes co-expressed with the factor in samples of this tissue

Co-expressed genes (300):
KRTAP4-9, AC037482.2, IQCJ-SCHIP1, MRPS24, UBTD1, EVA1A, C8orf58, LYPLA2, SH2D5, AP2S1, SNX18P26, PITX3, TSPO, BAX, BATF3, KRTAP2-3, TM4SF19-DYNLT2B, NOC4L, REXO2, RGS20, TEX30, CDC42EP2, RPS26P2, NKX2-8, STRA13,
TIMM13, PINX1, TUBA4A, WDR77, ATAD3A, RAC3, CDC34, PPIF, IFRD2, WDR18, C6orf52, HDGFP1, MT1L, RP3-334F4.2, LRRC20, RPS26P43, URM1, OXCT2, RP11-221H10.2, WNT10B, TMPRSS11E, TUBA1C, WRAP53, SNAPC2, CLPP,
TUBB2A, PITX1, MAD2L2, RP1-199J3.5, POLR2E, TEAD4, KRTAP4-11, CENPM, MYC, IL36G, BCAR3, GJB5, CLTB, PTTG1, PERM1, FDX2, GAPDH, LGALS1, SLX9, DLX5, DOHH, TOE1, NMNAT1P3, MMS19, PMF1,
LCN1, MRPL37, EMP3, SAC3D1, MT2A, SYCE1L, RPS19BP1, ZMYND19, CDC37, ACTG1P21, CAPG, ADISSP, TLCD3A, KRTAP4-12, SSNA1, MRPS2, GBX2, MTFP1, HAUS7, ACTB, TWIST2, SPNS2, OVCA2, RPSA2, TNFRSF10D,
RP11-269M20.1, CTC-448F2.3, SPATA24, TSR3, B4GALT2, LSM7, BX255923.2, DNLZ, MRTO4, PGP, CDT1, FOSL1, RRP7A, PKN3, RP11-32P22.1, CLMB, MAP2K2, ZNF668, PLCXD2, ORAI1, NUDC, SOX3, PAXX, GAPDHP51, RPS4Y2,
WNT5B, RABAC1, KRT27, ZNF408, PDF, NDUFS6, NCLN, SENP3-EIF4A1, ELP5, SLC39A13, SIRT6, VGLL1, PIH1D1, NTSR1, CRYAB, CDCA4, DAPK3, AC007325.4, PHF19, RP11-447H19.1, EIF3G, CTD-2063L20.1, MAPKAPK3, TUBB2B, AC093166.1,
NDUFS8, UBBP5, EXOSC4, NPM1P36, KRT10-AS1, PKMYT1, TMEM250, AURKAIP1, PSMB7, TMEM89, SRM, MICALL1, RUVBL2, AC004951.5, PI4K2A, NRGN, PYY2, GET1P1, NRM, EEF1E1, SNRPA, SEC13, PAQR4, KRT33B, HSPE1P9,
CER1, ZNF581, PSMC3, FBXW5, AEN, ARL2, ATP5PBP2, NKX6-1, EREG, RPS15, TIMM22, CHCHD4, NICOL1, SWI5, RP11-281J9.1, MON1A, ATOX1, SGTA, YKT6, GALNT14, SF3A2, VIM, FTH1P1, SP9, MYL6B,
ZNF787, GRWD1, OTUB2, GPX1, RP11-33A14.3, RAB38, CTNNBIP1, CXCL1, RHOC, MCAT, MSX2, CTB-60B18.6, AC139143.2, CDKN1A, POLR1F, RP11-555K2.1, C1orf50, MALSU1, AL161905.1, RP11-486M3.3, RP11-573D15.1, MGLL, PRXL2B, HOMER3, DDB2,
PRDX1, SSU72P1, PGAM1, UBASH3B, TMEM171, C11orf68, RP11-561B11.2, GJB4, TMEM109, MRPL16, GADD45GIP1, EHD1, PROSER2, SPINDOC, GHRH, TUBB3, CTB-50L17.10, BNIP1, THAP3, KRT18P6, ARHGEF18, TARBP2, TAF13, AC012314.1, AC012314.2,
AC012314.3, AC012314.4, AC012314.5, AC012314.6, TRAF2, POC1A, MCRS1, TAX1BP3, AKR1B1, PPP1R14B, RP11-466G12.2, ADAT3, FJX1, ZFAND2A, RP1-241P17.7, TRAPPC1, SRSF9P1, FXN, CDC20, CCDC86, FAAHP1, TENT5B, ALYREF, DPM2, POU5F1,
PRTG, LYPD3, RPSAP22, MZT2B, ETHE1, SNU13, NTF6G, AGPAT2, CTD-2347I17.1, NKX6-3, ZNF219, RP11-159H3.1, GFER, CAVIN1, S100A16, SAMM50, AC074117.13, MYL12BP3, BCL2L12, TRPT1, PEMT, RPL21P71, AF131216.1, NFKBIL1, NUDT1

Transcription factor: HES5 (hes family bHLH transcription factor 5)
